abnormal post-anaphase microtubule array organization
Schizosaccharomyces pombe, PomBase single-locus phenotype annotations

A microtubule cytoskeleton organization phenotype observed in the vegetative growth phase of the life cycle in which post-anaphase microtubule array organization is abnormal. Post-anaphase microtubule array organization is a cellular process that results in the assembly, arrangement of constituent parts, or disassembly of the post-anaphase microtubule array.

Identifier: FYPO:0004625
Synonyms: abnormal PAA organization; abnormal post-anaphase array organization; abnormal post-anaphase microtubule array organisation; abnormal post-anaphase microtubule array organization during vegetative growth
Parent terms: is a abnormal microtubule cytoskeleton organization during vegetative growth

Genes whose perturbation gives this phenotype (1):
- gfh1 (gamma tubulin complex GCP4 subunit Gfh1): gfh1delta (deletion, microscopy) PMID:15004232
